Organism: Homo sapiens
Source: GenCC gene-disease validity submissions

Genes (15):
- COA3 (cytochrome c oxidase assembly factor 3): supportive (autosomal recessive, Orphanet) PMID:25604084
- COX10 (cytochrome c oxidase assembly factor heme A:farnesyltransferase COX10): supportive (autosomal recessive, Orphanet) PMID:10767350 PMID:12928484
- COX14 (cytochrome c oxidase assembly factor COX14): limited (unknown, Labcorp Genetics (formerly Invitae)) PMID:22243966; supportive (autosomal recessive, Orphanet) PMID:22243966
- COX20 (cytochrome c oxidase assembly factor COX20): supportive (autosomal recessive, Orphanet) PMID:23125284
- COX4I1 (cytochrome c oxidase subunit 4I1): supportive (autosomal recessive, Orphanet) PMID:31290619
- COX5A (cytochrome c oxidase subunit 5A): supportive (autosomal recessive, Orphanet) PMID:28247525
- COX6A2 (cytochrome c oxidase subunit 6A2): supportive (autosomal recessive, Orphanet) PMID:31155743
- COX6B1 (cytochrome c oxidase subunit 6B1): supportive (autosomal recessive, Orphanet) PMID:18499082 PMID:24781756
- COX8A (cytochrome c oxidase subunit 8A): limited (unknown, Labcorp Genetics (formerly Invitae)) PMID:26685157; supportive (autosomal recessive, Orphanet) PMID:26685157
- LRPPRC (leucine rich pentatricopeptide repeat containing): definitive (autosomal recessive, Myriad Women's Health)
- MT-CO1 (mitochondrially encoded cytochrome c oxidase I): supportive (autosomal recessive, Orphanet) PMID:11579424 PMID:12140182
- MT-CO2 (mitochondrially encoded cytochrome c oxidase II): supportive (autosomal recessive, Orphanet) PMID:10205264 PMID:10486321
- MT-CO3 (mitochondrially encoded cytochrome c oxidase III): supportive (autosomal recessive, Orphanet) PMID:8630495 PMID:9634511
- PET100 (PET100 cytochrome c oxidase chaperone): strong (autosomal recessive, Labcorp Genetics (formerly Invitae)) PMID:24462369 PMID:25293719
- PET117 (PET117 cytochrome c oxidase chaperone): supportive (autosomal recessive, Orphanet) PMID:28386624

Disease: cytochrome-c oxidase deficiency disease
Identifier: MONDO:0009068
